Organism: Homo sapiens
Source: Gene Ontology annotations
Aspect: biological process
Evidence codes: IBA biological aspect of ancestor; IEA electronic annotation; ISS sequence or structural similarity

Genes annotated directly (2):
- PLD6 (phospholipase D family member 6): involved in, ISS; IEA
- TDRD5 (tudor domain containing 5): involved in, ISS; IEA

Genes annotated directly: involved in, IBA (4):
- TDRD6 (tudor domain containing 6)
- TDRD7 (tudor domain containing 7)
- TDRD1 (tudor domain containing 1)
- TDRKH (tudor and KH domain containing)

GO term: P granule organization
A process that is carried out at the cellular level which results in the assembly, arrangement of constituent parts, or disassembly of polar granules, cytoplasmic, non-membranous RNA/protein complex aggregates in the primordial germ cells of many higher eukaryotes.
Identifier: GO:0030719
Synonyms: polar granule organisation; polar granule organization and biogenesis
Parent terms: is a organelle organization; part of germ plasm assembly
